Organism: Mus musculus
Source: miEAA, NPInter mature

microRNAs (15):
- mmu-miR-106a-5p
- mmu-miR-106b-5p
- mmu-miR-17-5p
- mmu-miR-20a-5p
- mmu-miR-20b-5p
- mmu-miR-291a-3p
- mmu-miR-294-3p
- mmu-miR-295-3p
- mmu-miR-302b-3p
- mmu-miR-302d-3p
- mmu-miR-369-3p
- mmu-miR-382-5p
- mmu-miR-6369
- mmu-miR-6383
- mmu-miR-93-5p

microRNA set: Arhgef10
